# MAP3K13 (mitogen-activated protein kinase kinase kinase 13)

Organism: Homo sapiens
Source: KEA3, prePPI library
Content: binding partners predicted by PrePPI

Interacting proteins (505):
MAPKAPK5, ANKRD54, MAP3K9, CDK13, SIK1, FOXA1, STK39, MAST3, ADORA1, LIMK1, RYK, MAPK8IP2, MTOR, IRAK1, WNK3, PPP1R16A, MAP3K4, PTPN11, PRKAG1, GNA14, MIB2, CDK2, MAP4K1, AKT3, CDK4,
ANKRD65, VTN, MAP2K4, MYO3A, ULK1, GADD45B, STK25, BLK, DUSP3, CAMKK2, PSKH1, CDKN2C, MAPKAPK2, STK32C, IL6R, STK24, GRK6, MAP3K10, STK36, RPS6KA4, STK32A, MAP2K5, TLK1, LMTK2, PHKG1,
STK3, TBCK, AGT, RARA, ACVR1B, HMGB1, BUB1B, EPHA4, GNAQ, RB1, ACVR1, MDFI, NOD2, RBM45, NFKBID, PRKAA2, IKBKB, VAV2, MAPK15, DBNL, TSSK6, TGFBR2, SH2D3A, GNAI2, RPS6KB1,
PRKAR2A, CNKSR3, ANKRD34B, THRA, EIF2AK2, CASP3, STAT3, CSNK2A3, DCLK1, CSNK2B, MACF1, NFKBIA, MYC, NEK9, ELAVL1, RELA, FLT1, MAP3K19, MAP2K3, CCND3, ASB8, YWHAG, NPM1, CCNT1, ULK2,
MAST2, LDLRAP1, PRKAB1, PRKD1, CAMK2B, IGF1R, JAK2, PHKG2, MAPK10, IRAK3, MAPK3, SIK3, ZAP70, PTEN, FYN, KDM6B, MAP3K1, BTRC, MAP2K6, CDK18, PLK3, MINK1, KRAS, HIPK2, FRS2,
EPHA8, MKNK1, PRKAA1, STK17A, NEK2, MAP3K5, EDA, CDK10, ABTB2, INVS, ANKRD13C, RPS6KA2, MAP3K20, JUP, CDKN2A, GNA11, MAP4K2, PLK1, ANKRD50, BMPR1B, SGK1, PRKCD, PRKCQ, ERN2, STK33,
NUAK2, NRBP1, PDGFRA, SUMO1, CHEK1, TRIM28, YWHAE, YWHAB, DAPK2, PRKACG, EGF, BRAF, CDC42BPB, ALK, CCNY, NLK, GSK3A, STRADA, DCLK3, CAMK2A, KIDINS220, TEC, LYN, CILK1, TRAF1,
TSSK1B, STK38, AKT1, SMAD3, BIRC7, DUSP10, CDK6, STK4, ADAM9, CSNK2A1, MARK3, NR4A1, RPS6KA1, ERBB3, GNB1, MAPK14, CAMK2G, PPARG, CELSR1, TGFBR1, SMARCA4, ROCK1, PPARGC1A, YWHAH, BCL3,
PLK4, PDPK1, ATM, EPB41L5, MAPKBP1, HDAC1, SPEG, ANKIB1, CLK4, MAPK9, DGKZ, WNK2, RHOA, ACVR2A, MAP3K11, GRK1, VDR, TRAF5, JAK3, DYRK1A, ANKEF1, GNB4, DCLK2, STK17B, ERC1,
MEN1, PSEN1, VRK1, BMP4, LIMK2, MYO3B, TNK2, PRKCE, RAF1, ITK, ILK, PTK2B, RBCK1, MASTL, YES1, MAPK8, FKBP1A, SH2D3C, CSNK1E, FGF2, NEK10, LCK, MATK, CDC42BPA, ESPNL,
MAP2K2, DAXX, PRKCZ, MTDH, PIM1, PAK1, PRKD2, PRKCA, NTRK3, HCK, TRIB2, MAP3K12, SFN, MAP2K1, VRK2, CDK17, PPP1R12B, SCYL2, RET, FGR, KIT, CSNK1G2, MAK, CRKL, KALRN,
TNKS, NFKB1, PKIA, INSR, NCOR1, SYK, AURKA, AKTIP, BRCA1, CDK11A, PRDX3, PGR, IRF4, TSSK4, CDKL1, MKNK2, CDK5R2, TRIM24, TANC1, TNK1, EGFR, SIK2, MAP3K2, UHMK1, CLK1,
ROCK2, CDK7, TAOK2, GADD45G, CIT, CDKL5, MARK4, STRADB, ACVR2B, OXSR1, EIF2AK1, MAP3K21, NR1H3, CDK12, ANKRD37, PRKAR2B, DUSP9, ARHGEF2, MAP3K3, TRAF4, AGAP1, RIPK2, TRAF6, FANK1, CDK11B,
YWHAZ, IRAK2, ERBB2, YWHAQ, MAPK7, MAP4K5, RNF31, ABL2, PRKCI, KSR1, CAMK2D, TRAF2, NUDT12, CDK5, AKT2, RIPK3, ANKAR, STK32B, GNAL, RIPK1, ICAM1, NEK8, TRPM7, BRSK2, ERBB4,
VAV3, TNIK, ACAP2, HIPK1, KISS1R, CAMKK1, NIM1K, TNNI3K, UBE2N, ATR, HLA-DRB3, LATS1, NR0B1, PLA2G6, ESR2, PIK3R4, PRKD3, SRC, EPB41, USP7, GRK4, GSK3B, MAP3K8, CCNA2, CTNNB1,
PAK4, PAK2, CARD11, SH3RF1, CCNB1, MRE11, ANKS4B, FGFR1, CDKL2, CCNG1, JAK1, MAPK8IP1, PARD3, GRK5, NOTCH2, CDK9, SGK2, PRKG2, GABPB1, MAP3K6, STAT1, CCND1, HIPK3, NCOA3, PPP1R12A,
PKN1, LMTK1, NOTCH1, MAP3K7, AR, FLT3, PDGFRB, STK40, EIF2AK3, LATS2, CSNK2A2, BARD1, SHC1, PRKAR1B, NRBP2, BRSK1, MARK1, MAPK8IP3, MAP3K13, EP300, MYLK, RPS6KB2, LMTK3, ARHGEF6, ESR1,
FGFR3, CDK5R1, DAPK1, MARK2, NEK3, PRKAR1A, TRIB3, NUAK1, CAMK1, PTK6, IKBKE, MYLK2, CCNK, BMX, NR1H2, CHUK, DAPK3, PRKACA, DGKI, TAOK3, PAK3, PSKH2, EIF2S1, NCK2, INSRR,
SNRK, MAP4K3, JUN, RXRA, SGK3, TRIO, PRKACB, GLO1, TAF1, ANKRD31, PRKG1, STK11, RAD50, GRK2, CLK3, NEK11, BCL10, PRKCB, PKN3, ERN1, MALT1, AXIN1, GRB2, PKMYT1, MAPK6,
RPS6KA3, VRK3, CSNK1A1, DGKK, EPHA10, PSMD10, NR0B2, NEK4, CARTPT, APC, ROR2, MAP2K7, CAMK1D, CDK1, TRIB1, LRRK2, TAOK1, MAP3K14, ANK3, PTK2, AAK1, IKBKG, NBN, RPS6KA6, TNFSF11,
MAPK1, APP, FER, FRK, HNF4A
